Organism: Mus musculus
Source: Mouse Genome Informatics, Mammalian Phenotype annotations of single-gene genotypes

Genes whose perturbation gives this phenotype (28):
- Atf4 (activating transcription factor 4): Atf4<tm1Tow>/Atf4<tm1Tow> PMID:15109498
- Cbfb (core binding factor beta): Cbfb<tm2.1Spe>/Cbfb<tm2.1Spe> PMID:16940420; Cbfb<tm1Spe>/Cbfb<tm2.1Spe> PMID:16940420
- Ccd (cleidocranial dysplasia): Ccd/Ccd<+>; Ccd/Ccd<+> PMID:8270769
- Cebpb (CCAAT/enhancer binding protein beta): Cebpb<tm1Kish>/Cebpb<tm1Kish> PMID:24885110
- crf9: crf9/crf9 PMID:12955145
- Cyp27b1 (cytochrome P450, family 27, subfamily b, polypeptide 1): Cyp27b1<tm1b(EUCOMM)Hmgu>/Cyp27b1<tm1b(EUCOMM)Hmgu>
- Duoxa2 (dual oxidase maturation factor 2): Duoxa2<tm1b(KOMP)Wtsi>/Duoxa2<tm1b(KOMP)Wtsi>
- Fbn2 (fibrillin 2): Fbn2<em1(IMPC)Rbrc>/Fbn2<em1(IMPC)Rbrc>
- Fgfr2 (fibroblast growth factor receptor 2): Fgfr2<tm1.1Dsn>/Fgfr2<tm1.1Dsn> PMID:10631169
- Hoxa3 (homeobox A3): Hoxa3<tm1Mrc>/Hoxa3<tm1Mrc> PMID:1673020
- Ids (iduronate 2-sulfatase): Ids<tm1Muen>/Y PMID:17876721
- Ifitm5 (interferon induced transmembrane protein 5): Ifitm5<tm1Nha>/Ifitm5<tm1Nha> PMID:20838829
- Lmx1b (LIM homeobox transcription factor 1 beta): Lmx1b<tm1Rjo>/Lmx1b<tm1Rjo> PMID:9590288
- Lrrk1 (leucine-rich repeat kinase 1): Lrrk1<tm1b(KOMP)Wtsi>/Lrrk1<tm1b(KOMP)Wtsi>
- Mapkapk2 (MAP kinase-activated protein kinase 2): Mapkapk2<tm1b(EUCOMM)Hmgu>/Mapkapk2<tm1b(EUCOMM)Hmgu>
- Mllt3 (myeloid/lymphoid or mixed-lineage leukemia; translocated to, 3): Mllt3<tm1b(EUCOMM)Hmgu>/Mllt3<+>
- Morc2a (microrchidia 2A): Morc2a<em1(IMPC)Wtsi>/Morc2a<em1(IMPC)Wtsi>
- P2rx4 (purinergic receptor P2X, ligand-gated ion channel 4): P2rx4<tm1b(EUCOMM)Wtsi>/P2rx4<tm1b(EUCOMM)Wtsi>
- Pbx1 (pre B cell leukemia homeobox 1): Pbx1<tm1Mlc>/Pbx1<tm1Mlc> PMID:11566859
- Phospho1 (phosphatase, orphan 1): Phospho1<m1Jlm>/Phospho1<m1Jlm> PMID:20684022
- Pnpt1 (polyribonucleotide nucleotidyltransferase 1): Pnpt1<tm1a(KOMP)Wtsi>/Pnpt1<+>
- Pthlh (parathyroid hormone-like peptide): Pthlh<tm1Fbe>/Pthlh<tm1Fbe> PMID:11760831
- Runx2 (runt related transcription factor 2): Runx2<tm1Ldq>/Runx2<tm1Ldq> PMID:15007057; Runx2<tm1Mjo>/Runx2<tm1Mjo> PMID:9182764; Runx2<tm1Jals>/Runx2<tm1Jals> PMID:19028669; 1 more
- Runx3 (runt related transcription factor 3): Runx3<tm1Yg>/Runx3<tm1Yg> PMID:25605327
- Smpd3 (sphingomyelin phosphodiesterase 3, neutral): Smpd3<fro>/Smpd3<fro> PMID:8456819
- Tgfb2 (transforming growth factor, beta 2): Tgfb2<tm1Doe>/Tgfb2<tm1Doe> PMID:9217007
- Twist1 (twist basic helix-loop-helix transcription factor 1): Twist1<Ska10>/Twist1<Ska10> PMID:15030764
- Zfp521 (zinc finger protein 521): Zfp521<tm2Ngc>/Zfp521<+> PMID:21173110

Further genes annotated to more specific terms (6):
Tbx15, Cacna1s, Phex, Fig4, Sp7, Tfap2a

Phenotype: abnormal clavicle morphology
any structural anomaly of the doubly curved long bone that forms part of the shoulder girdle and articulates with the sternum and the scapula
Identifier: MP:0005298
Synonyms: abnormal collar bone morphology
Parent terms: is a abnormal long bone morphology; is a abnormal pectoral girdle bone morphology
Child terms with annotated genes: small clavicle (7); absent clavicle (2)
